Organism: Homo sapiens
Source: Harmonizome dataset HMDB Metabolites of Enzymes
Set type: metabolite
Association: protein-metabolite associations by manual literature curation
Measurement: association by literature curation

Genes (77):
- ABCB4 (ATP binding cassette subfamily B member 4)
- APOA5 (apolipoprotein A5)
- ARFGAP1 (ARF GTPase activating protein 1)
- ATP10A (ATPase phospholipid transporting 10A (putative))
- ATP10B (ATPase phospholipid transporting 10B (putative))
- ATP10D (ATPase phospholipid transporting 10D (putative))
- ATP11A (ATPase phospholipid transporting 11A)
- ATP11B (ATPase phospholipid transporting 11B (putative))
- ATP11C (ATPase phospholipid transporting 11C (ATP11C blood group))
- ATP8A1 (ATPase phospholipid transporting 8A1)
- ATP8A2 (ATPase phospholipid transporting 8A2)
- ATP8B1 (ATPase phospholipid transporting 8B1)
- ATP8B2 (ATPase phospholipid transporting 8B2)
- ATP8B3 (ATPase phospholipid transporting 8B3)
- ATP8B4 (ATPase phospholipid transporting 8B4 (putative))
- ATP9A (ATPase phospholipid transporting 9A)
- BDH1 (3-hydroxybutyrate dehydrogenase 1)
- CEPT1 (choline/ethanolamine phosphotransferase 1)
- CHKA (choline kinase alpha)
- CHPT1 (choline phosphotransferase 1)
- CLC (Charcot-Leyden crystal galectin)
- LCAT (lecithin-cholesterol acyltransferase)
- LPCAT1 (lysophosphatidylcholine acyltransferase 1)
- LPCAT2 (lysophosphatidylcholine acyltransferase 2)
- LPCAT3 (lysophosphatidylcholine acyltransferase 3)
- LRAT (lecithin retinol acyltransferase)
- LYPLA1 (lysophospholipase 1)
- LYPLA2 (lysophospholipase 2)
- MOGAT2 (monoacylglycerol O-acyltransferase 2)
- PCTP (phosphatidylcholine transfer protein)
- PCYT1A (phosphate cytidylyltransferase 1A, choline)
- PCYT1B (phosphate cytidylyltransferase 1B, choline)
- PEBP1 (phosphatidylethanolamine binding protein 1)
- PEBP4 (phosphatidylethanolamine binding protein 4)
- PEMT (phosphatidylethanolamine N-methyltransferase)
- PITPNA (phosphatidylinositol transfer protein alpha)
- PITPNB (phosphatidylinositol transfer protein beta)
- PITPNM1 (phosphatidylinositol transfer protein membrane associated 1)
- PITPNM2 (phosphatidylinositol transfer protein membrane associated 2)
- PITPNM3 (PITPNM family member 3)
- PLA2G10 (phospholipase A2 group X)
- PLA2G12A (phospholipase A2 group XIIA)
- PLA2G12B (phospholipase A2 group XIIB)
- PLA2G15 (phospholipase A2 group XV)
- PLA2G1B (phospholipase A2 group IB)
- PLA2G2A (phospholipase A2 group IIA)
- PLA2G2C (phospholipase A2 group IIC)
- PLA2G2D (phospholipase A2 group IID)
- PLA2G2E (phospholipase A2 group IIE)
- PLA2G2F (phospholipase A2 group IIF)
- PLA2G3 (phospholipase A2 group III)
- PLA2G4A (phospholipase A2 group IVA)
- PLA2G4B (phospholipase A2 group IVB)
- PLA2G4C (phospholipase A2 group IVC)
- PLA2G4D (phospholipase A2 group IVD)
- PLA2G4E (phospholipase A2 group IVE)
- PLA2G4F (phospholipase A2 group IVF)
- PLA2G5 (phospholipase A2 group V)
- PLA2G6 (phospholipase A2 group VI)
- PLB1 (phospholipase B1)
- PLCD3 (phospholipase C delta 3)
- PLD1 (phospholipase D1)
- PLD2 (phospholipase D2)
- PLD3 (phospholipase D family member 3)
- PLD4 (phospholipase D family member 4)
- PLD6 (phospholipase D family member 6)
- PLSCR1 (phospholipid scramblase 1)
- PLSCR2 (phospholipid scramblase 2)
- PLSCR3 (phospholipid scramblase 3)
- PLSCR4 (phospholipid scramblase 4)
- PLSCR5 (phospholipid scramblase family member 5)
- PLTP (phospholipid transfer protein)
- PNPLA6 (patatin like domain 6, lysophospholipase)
- PTDSS1 (phosphatidylserine synthase 1)
- SCGB1A1 (secretoglobin family 1A member 1)
- SGMS1 (sphingomyelin synthase 1)
- SGMS2 (sphingomyelin synthase 2)

Gene list: PC(16:1(9Z)/18:0)
Link: http://www.hmdb.ca/metabolites/HMDB08003
